Organism: Schizosaccharomyces pombe
Source: Gene Ontology annotations
Aspect: biological process
Evidence codes: IEA electronic annotation

Genes annotated directly: involved in, IEA (9):
- bet3 (TRAPP complex subunit Bet3)
- trs130 (TRAPP complex subunit Trs130)
- trs31 (TRAPP complex subunit Trs31)
- trs20 (TRAPP complex subunit Trs20)
- trs23 (TRAPP complex subunit Trs23)
- trs33 (TRAPP complex subunit Trs33)
- bet5 (TRAPP complex subunit Bet5)
- tlg1 (SNARE protein Tgl1)
- uso1 (ER to Golgi tether Uso1)

Further genes annotated to more specific terms (118):
- svp26 (protein SVP26)
- erp5 (COPII-coated vesicle-associated protein Erp5/Erp6)
- gga22 (adaptin)
- use1 (SNARE protein Use1)
- erv29 (cargo receptor protein)
- ypt2 (GTPase Ypt2)
- yip3 (Rab GTPase-binding protein)
- cog6 (COG complex subunit Cog6)
- myo52 (myosin type V)
- bch1 (ChAPs family protein)
- yos1 (transport protein Yos1)
- cop1 (coatomer alpha subunit protein)
- ryh1 (Rab family GTPase Ryh1)
- dnf1 (P-type ATPase)
- spo14 (GDP/GTP exchange factor Spo14)
- cog5 (COG complex subunit Cog5)
- cog3 (COG complex subunit Cog3)
- cog4 (COG complex subunit Cog4)
- sec17 (alpha SNAP)
- bos1 (SNARE protein Bos1)
- sro7 (Lgl family protein)
- sec22 (SNARE protein Sec22)
- sec13 (GATOR2-SEACAT complex/COPII-coated vesicle component/nuclear pore outer ring WD repeat protein Sec13)
- avl9 (LAlv9 family protein)
- dss4 (guanyl-nucleotide exchange factor)
- grp2 (Golgi GRIP domain protein Grp2)
- sec2302 (COPII cargo receptor subunit Sec23b)
- erv41 (COPII-coated vesicle-associated protein Erv41)
- snx3 (sorting nexin Snx3)
- sec20 (SNARE protein Sec20)
- glo3 (ARF GTPase-activating protein)
- SPOM_SPCC126.08C (lectin family glycoprotein receptor)
- sft2 (transport protein Sft2)
- sft1 (SNARE protein Sft1)
- sec28 (coatomer epsilon subunit protein)
- chc1 (clathrin heavy chain Chc1)
- erd101 (EXS domain-containing protein)
- SPOM_SPCC613.03 (calcium ion binding protein)
- rud3 (golgin protein Rud3)
- vsl1 (SNARE protein Vam7)
- fsv1 (SNARE Stx8)
- sec231 (COPII cargo receptor subunit Sec23a)
- SPOM_SPAC824.09C (GTPase-activating protein)
- tmf1 (TATA element modulatory factor-like protein)
- sip1 (Pof6-interacting protein Sip1 AP-1 accessory protein)
- ret2 (coatomer delta subunit Ret2)
- neo1 (flippase Neo1)
- aps3 (AP-3 adaptor complex subunit Aps3)
- hrf1 (COPII-coated vesicle-associated protein Hrf1)
- ufe1 (SNARE protein Ufe1)
- sec8 (exocyst complex subunit Exo4)
- ypt1 (GTPase Ypt1)
- sec72 (Sec7 domain-containing protein sec72)
- vps10 (vacuolar protein sorting receptor vps10)
- sec39 (secretory pathway protein Sec39)
- SPOM_SPCC61.04C (Rab GTPase-binding protein)
- sec71 (Sec7 domain-containing protein sec71)
- apm4 (AP-2 adaptor complex subunit Apm4)
- bet4 (Rab geranylgeranyltransferase alpha subunit)
- sec16 (multidomain vesicle coat component Sec16)
- rer1 (Rer1 family protein)
- erp2 (COPII-coated vesicle-associated protein Erp2/3/4)
- SPOM_SPAC8E11.05C (uncharacterized protein)
- erv14 (cornichon family protein Erv14)
- cog2 (COG complex subunit Cog2)
- sec24 (coincidence detector Sec24/Sfb2 subunit)
- SPOM_SPCC622.14 (GTPase-activating protein)
- sfb3 (COPII-coated vesicle-associated protein Sfb3)
- gos1 (SNARE protein Gos1)
- spo20 (phosphatidylinositol/phosphatidylcholine transfer protein Spo20)
- got1 (transport protein Got1)
- sec15 (exocyst complex subunit Sec15)
- tca17 (TRAPP complex subunit 2-like protein)
- SPOM_SPBC887.12 (P-type ATPase)
- cfr1 (CHS5-like protein Cfr1)
- vti1 (SNARE protein Vti1)
- sec21 (coatomer gamma subunit Sec21)
- apm3 (AP-3 adaptor complex subunit Apm3)
- sec31 (COPII-coated vesicle-associated protein Sec31)
- SPOM_SPAC644.13C (Rab GTPase-binding protein)
- pep7 (FYVE tethering component Pep7)
- gpp74 (VPS74p family protein)
- ykt6 (SNARE protein Ykt6)
- grp1 (GRIP domain-containing protein)
- cog1 (COG complex subunit Cog1)
- sec27 (coatomer beta' subunit protein)
- sec18 (secretory pathway protein Sec18)
- erd2 (HDEL receptor)
- pep12 (SNARE Pep12)
- dop1 (family protein DOPEY)
- ret3 (coatomer zeta subunit protein)
- emp24 (COPII-coated vesicle-associated protein Emp24)
- drp1 (RINT1 family protein)
- trs65 (TRAPP complex subunit Trs65)
- apm1 (AP-1 complex subunit mu)
- sed5 (SNARE protein Sed5)
- cor1 (cornichon family protein)
- new20 (protein new20)
- cog8 (COG complex subunit Cog8)
- bet1 (SNARE protein Bet1)
- gea1 (guanyl-nucleotide exchange factor)
- gyp10 (GTPase-activating protein Gyp10)
- apl6 (AP-3 adaptor complex subunit Apl6)
- pdh1 (protein pdh1)
- emp46 (lectin family glycoprotein receptor)
- sly1 (SNARE-binding protein Sly1)
- erv46 (COPII-coated vesicle-associated protein Erv46)
- rga7 (Rho-type GTPase-activating protein Rga7)
- ent3 (ENTH/VHS domain-containing protein Ent3)
- cdc42 (Rho family GTPase Cdc42)
- gga21 (adaptin family protein)
- sar1 (Arf family GTPase SAR1)
- sec26 (coatomer beta subunit Sec26)
- erv25 (COPII-coated vesicle-associated protein Erv25)
- trs120 (TRAPP complex subunit Trs120)
- apl5 (AP-3 adaptor complex subunit Apl5)
- erd1 (EXS domain-containing protein)
- coy1 (CASP domain-containing family protein)

GO term: Golgi vesicle transport
The directed movement of substances into, out of or within the Golgi apparatus, mediated by vesicles.
Identifier: GO:0048193
Parent terms: is a vesicle-mediated transport
Child terms with annotated genes: endoplasmic reticulum to Golgi vesicle-mediated transport (50); retrograde vesicle-mediated transport, Golgi to endoplasmic reticulum (26); intra-Golgi vesicle-mediated transport (30); post-Golgi vesicle-mediated transport (40); early endosome to Golgi transport (4); late endosome to Golgi transport (1); COPI-coated vesicle budding (2); Golgi vesicle budding (3); vesicle fusion with Golgi apparatus (4)
